microRNA set: C7
Species: Homo sapiens
Database: miEAA, NPInter mature

microRNAs (125):
- hsa-miR-3169
- hsa-miR-1911-3p
- hsa-miR-761
- hsa-miR-149-3p
- hsa-miR-525-3p
- hsa-miR-452-3p
- hsa-miR-181a-3p
- hsa-miR-4263
- hsa-miR-17-3p
- hsa-miR-145-3p
- hsa-miR-590-3p
- hsa-miR-940
- hsa-miR-646
- hsa-miR-3136-5p
- hsa-miR-3180-3p
- hsa-miR-544a
- hsa-miR-130a-3p
- hsa-miR-498-5p
- hsa-miR-548b-3p
- hsa-miR-1265
- hsa-miR-539-5p
- hsa-miR-4262
- hsa-miR-1976
- hsa-miR-578
- hsa-miR-195-3p
- hsa-miR-587
- hsa-miR-4256
- hsa-miR-2116-3p
- hsa-miR-335-3p
- hsa-miR-211-5p
- hsa-miR-214-3p
- hsa-miR-10b-3p
- hsa-miR-520c-3p
- hsa-miR-555
- hsa-miR-148a-3p
- hsa-miR-922
- hsa-miR-650
- hsa-miR-1184
- hsa-miR-221-3p
- hsa-miR-4268
- hsa-miR-3065-3p
- hsa-miR-4261
- hsa-miR-124-3p
- hsa-miR-4267
- hsa-miR-29b-1-5p
- hsa-miR-450a-5p
- hsa-miR-487a-3p
- hsa-miR-3160-3p
- hsa-miR-20a-3p
- hsa-miR-675-3p
- hsa-miR-23a-3p
- hsa-miR-4269
- hsa-miR-3120-3p
- hsa-miR-181b-5p
- hsa-miR-765
- hsa-miR-23b-3p
- hsa-miR-132-3p
- hsa-miR-520a-3p
- hsa-miR-27b-3p
- hsa-miR-1244
- hsa-miR-4289
- hsa-miR-421
- hsa-miR-181c-3p
- hsa-miR-502-3p
- hsa-miR-27a-3p
- hsa-miR-623
- hsa-miR-519e-3p
- hsa-miR-593-3p
- hsa-miR-1205
- hsa-miR-500a-3p
- hsa-miR-532-3p
- hsa-miR-567
- hsa-miR-298
- hsa-miR-1258
- hsa-miR-181d-5p
- hsa-miR-544b
- hsa-miR-543
- hsa-miR-219a-1-3p
- hsa-miR-505-3p
- hsa-miR-493-3p
- hsa-miR-1827
- hsa-miR-629-3p
- hsa-miR-4266
- hsa-miR-218-1-3p
- hsa-miR-634
- hsa-miR-3140-3p
- hsa-miR-627-5p
- hsa-miR-1288-3p
- hsa-miR-21-3p
- hsa-miR-483-3p
- hsa-miR-3168
- hsa-miR-653-5p
- hsa-miR-513a-3p
- hsa-miR-766-3p
- hsa-miR-103a-2-5p
- hsa-miR-150-3p
- hsa-miR-4283
- hsa-miR-892a
- hsa-miR-3176
- hsa-miR-3185
- hsa-miR-205-3p
- hsa-miR-3173-3p
- hsa-miR-3127-5p
- hsa-miR-520d-3p
- hsa-miR-340-3p
- hsa-miR-212-3p
- hsa-miR-4282
- hsa-miR-188-3p
- hsa-miR-624-3p
- hsa-miR-194-3p
- hsa-miR-501-3p
- hsa-miR-1229-3p
- hsa-miR-449b-3p
- hsa-miR-658
- hsa-miR-1305
- hsa-miR-924
- hsa-miR-144-3p
- hsa-miR-570-3p
- hsa-miR-217-5p
- hsa-miR-554
- hsa-miR-154-3p
- hsa-miR-515-3p
- hsa-miR-4270
- hsa-miR-520b-3p
- hsa-miR-222-3p
